# HEMATOXYLIN

Organism: Homo sapiens
Source: DSigDB
Evidence: ChEMBL activity

Targets (17):
- ALDH1A1 (aldehyde dehydrogenase 1 family member A1): Potency 11220.2 nM
- BAZ2B (bromodomain adjacent to zinc finger domain 2B): Potency 44668.4 nM
- MAPK1 (mitogen-activated protein kinase 1): Potency 11220.2 nM
- MPI (mannose phosphate isomerase): IC50 26374.0 nM
- CDK5R1 (cyclin dependent kinase 5 regulatory subunit 1): AC50 17507.0 nM
- CDK5 (cyclin dependent kinase 5): AC50 17507.0 nM
- POLB (DNA polymerase beta): Potency 12589.3 nM
- MAPT (microtubule associated protein tau): Potency 25118.9 nM; Potency 3981.1 nM
- ALPI (alkaline phosphatase, intestinal): EC50 50000.0 nM
- HSD17B10 (hydroxysteroid 17-beta dehydrogenase 10): Potency 1584.9 nM
- KDM4E (lysine demethylase 4E): Potency 10000.0 nM; Potency 707.9 nM
- KDM4A (lysine demethylase 4A): Potency 3548.1 nM
- ALPL (alkaline phosphatase, biomineralization associated): EC50 85700.0 nM
- ALPG (alkaline phosphatase, germ cell): EC50 60400.0 nM
- ALOX15 (arachidonate 15-lipoxygenase): Potency 5011.9 nM
- MCL1 (MCL1 apoptosis regulator, BCL2 family member): IC50 3439.26 nM
- HPGD (15-hydroxyprostaglandin dehydrogenase): Potency 1122.0 nM
